Disease: autosomal dominant nonsyndromic deafness 15
Species: Rattus norvegicus
Database: Alliance of Genome Resources disease annotations
Description: An autosomal dominant nonsyndromic deafness that is characterized by postlingual onset with high frequency progressive hearing loss and has material basis in mutation in the POU4F3 gene on chromosome 5q32.
Identifier: DOID:0110546
Synonyms: autosomal dominant deafness 15; autosomal dominant deafness 52; autosomal dominant nonsyndromic deafness 52; AUTOSOMAL DOMINANT NONSYNDROMIC HEARING LOSS 15; DEAFNESS, AUTOSOMAL DOMINANT 42; DFNA15
Parent terms: is a autosomal dominant nonsyndromic deafness
Evidence codes: IEA electronic annotation

Associated genes (1):
- Pou4f3 (POU class 4 homeobox 3): implicated via orthology, IEA based on POU4F3 (Hsa), Pou4f3 (Mmu)
